Set: SARS-CoV perturbation; 311 Up Genes from GEN3VA; Human bronchial epithelial 2B4 cells; Accession: GSE17400 Platform: GPL570; Entry 5
Species: Homo sapiens
Database: Enrichr library COVID-19 Related Gene Sets 2021
Study: GSE17400
Set type: gene sets from coronavirus studies: infection signatures, host interactors and screen hits
Resource: https://maayanlab.cloud/covid19/

Genes (274):
RIMKLB, CD96, GMPR, TET1, SAMHD1, BATF2, SBNO2, MAP2, GPT2, KRT17, CASP7, MAP10, HELZ2, DDX60L, SIGLEC10, SAMD9L, THBS1, IFNB1, PML, ZNF600, EPSTI1, GPR87, PSMB8, OAS1, MARK2,
NID1, IFI35, IDO1, CASP1, CYP1B1, SP110, ETS2, FAP, TRIM16, ARC, OSR2, PSME2, USP44, NFKBIE, HERC5, ADRB2, TPRA1, SLC22A24, IL6, AFF4, KIR2DL5A, EGR1, HMGCS1, MT1F, BST2,
RNF213, JUNB, RELB, SNIP1, DUSP10, LAP3, IFITM1, IRF2, HSH2D, CCL20, IFI44L, CCDC117, CXCL3, TOR1B, ACKR4, BCL3, TSC22D2, MYD88, RSRC2, ISG20, NFE2L3, XRN1, OXTR, STAT1, PLK2,
CYP2J2, FBXO6, PRKD2, APOL6, TNFSF10, FOS, CREB5, ETV7, DUSP2, CX3CL1, TRIM21, CCNL1, DUSP16, HLA-DRA, RBM34, PLEKHA4, HSPA6, IFNL1, PARP12, GBX2, SERTAD1, EGR3, SERTAD2, RXFP2, NFKBIA,
UBE2L6, CCNE2, NR4A2, RSAD2, MASTL, FBXW11, NXF1, KLF4, MICB, ISG15, CD83, ZC3H12A, B3GNT5, DNAJB4, MT1HL1, PLAUR, TNFSF13B, IL1A, ARRDC3, CEP76, PLA1A, RTP4, LIPG, IKZF3, KLF10,
RCAN1, SIDT1, JUN, IFIT3, RRAD, MOV10, PNPT1, IL15, G0S2, CCR1, NLRC5, GIMAP2, SMAD7, SEMA3A, PER1, CCL5, IL17B, TNFAIP3, IFI27, INHBA, UGT1A6, PPP1R15A, IFI16, ZNFX1, FOSB,
ZC3HAV1, KLF6, ANO3, CD69, IFNL2, LAMP3, HES4, ZBP1, MYRFL, PRR23D2, HOMER1, TAP1, CXCL10, USP18, MT2A, PSMB10, ITPKC, KMO, CYP1A1, SAMD9, THEMIS2, IFIH1, VMP1, REL, CEACAM1,
HDX, MT1H, DRD1, PTX3, MX1, IFIT5, ZNF426, DNAJA4, TMEM140, PSMB9, CPEB2, NT5C3A, ICAM1, EIF2AK2, TLR3, ZBTB6, WEE1, CMTR1, NR3C1, XAF1, ATF3, CH25H, BAZ1A, IRF1, CD274,
ZNF649, SLC28A3, TIPARP, CHST15, SLC25A28, PLIN1, STX19, SP100, SLFN5, GBP4, IFITM2, TICAM1, LMO2, CXCL11, TAP2, PARP9, KLHDC7B, DUSP1, DUSP8, IL15RA, TP53BP2, NFIL3, IRAK2, TAF1L, TDRD7,
DDX60, IFIT2, TRIM22, TJP1, CDK17, CMPK2, PHF11, OASL, IFIT1, IRF7, PLAC8, CXCL1, CTNNAL1, OAS3, NEDD9, HDAC9, OAS2, CXCL2, TRAFD1, LGALS9, PMAIP1, MT1X, IFITM3, CSRNP1, DTX3L,
PTGS2, KLHL11, EGR2, IFI44, MX2, CXCL8, RIGI, PARP14, IL11, MAP3K14, GBP1, BTN3A3, NUPR1, SLC15A3, DEFB127, TRIM5, MTNR1A, HAMP, EGR4, IL32, NPFFR2, NMI, GEM, SERPINB9
